# Nonimmune Chronic Idiopathic Neutropenia, Adult

Organism: Homo sapiens
Source: Rat Genome Database disease ontology annotations
Evidence codes: EXP inferred from experiment; IAGP association of genotype and phenotype; IDA direct assay

Genes annotated directly (2):
- TERT (telomerase reverse transcriptase): IDA PMID:22133767
- GFI1 (growth factor independent 1 transcriptional repressor): EXP from CTD; IAGP from OMIM; IAGP from ClinVar PMID:12778173; 1 more

Identifier: DOID:9006946
Synonyms: NI-CINA; Nonimmune Chronic Idiopathic Neutropenia of Adults
Parent terms: is a neutropenia; is a genetic disease
